development of primary sexual characteristics
Macaca mulatta, Gene Ontology annotations

The process whose specific outcome is the progression of the primary sexual characteristics over time, from their formation to the mature structures. The primary sexual characteristics are the testes in males and the ovaries in females and they develop in response to sex hormone secretion.

Identifier: GO:0045137
Parent terms: is a developmental process involved in reproduction; part of multicellular organism development; part of sex differentiation
Child terms with annotated genes: gonad development (80); development of primary female sexual characteristics (35); development of primary male sexual characteristics (52)
Aspect: biological process
Evidence codes: IEA electronic annotation

Genes annotated directly (1):
- CBX2 (chromobox 2): involved in, IEA

Further genes annotated to more specific terms (81):
- A0A1D5QP04
- A0A5F7ZIX6
- ACE (angiotensin I converting enzyme)
- ADAM1 (a disintegrin and metalloproteinase domain 1)
- ADAM18 (ADAM metallopeptidase domain 18)
- ADAM2 (ADAM metallopeptidase domain 2)
- ADAM20 (ADAM metallopeptidase domain 20)
- ADAM21 (ADAM metallopeptidase domain 21)
- ADAM29 (ADAM metallopeptidase domain 29)
- ADAM30 (ADAM metallopeptidase domain 30)
- ADGRG1 (adhesion G protein-coupled receptor G1)
- AKAP8 (A-kinase anchoring protein 8)
- AMH (anti-Mullerian hormone)
- AR (androgen receptor)
- BMPR1B (bone morphogenetic protein receptor type 1B)
- C18H18orf63 (chromosome 18 C18orf63 homolog)
- CCDC182 (coiled-coil domain containing 182)
- CEBPB (CCAAT enhancer binding protein beta)
- CGB8 (chorionic gonadotropin, beta polypeptide 8)
- COL9A3 (collagen type IX alpha 3 chain)
- CYP19A1 (cytochrome P450 family 19 subfamily A member 1)
- DNAAF11 (dynein axonemal assembly factor 11)
- EIF2B2 (eukaryotic translation initiation factor 2B subunit beta)
- EIF2B4 (eukaryotic translation initiation factor 2B subunit delta)
- EIF2B5 (eukaryotic translation initiation factor 2B subunit epsilon)
- FGF8 (fibroblast growth factor 8)
- FGF9 (fibroblast growth factor 9)
- FOXL2 (forkhead box L2)
- FSHB (follicle stimulating hormone subunit beta)
- FSHR (follicle stimulating hormone receptor)
- GATA1 (GATA binding protein 1)
- GATA3 (GATA binding protein 3)
- GATA4 (GATA binding protein 4)
- GATA6 (GATA binding protein 6)
- GJA1 (gap junction protein alpha 1)
- HYAL3 (hyaluronidase 3)
- ING2 (inhibitor of growth family member 2)
- INHBA (inhibin subunit beta A)
- IRX5 (iroquois homeobox 5)
- KIT (KIT proto-oncogene, receptor tyrosine kinase)
- KITLG (KIT ligand)
- LHB (luteinizing hormone subunit beta)
- LHCGR (luteinizing hormone/choriogonadotropin receptor)
- LHFPL2 (LHFPL tetraspan subfamily member 2)
- LOC114674119 (choriogonadotropin subunit beta)
- LOC114679594 (disintegrin and metalloproteinase domain-containing protein 20-like)
- LOC709999 (disintegrin and metalloproteinase domain-containing protein 1a-like)
- LOC711440 (aldo-keto reductase family 1 member C3)
- LOC713573 (disintegrin and metalloproteinase domain-containing protein 21-like)
- LOC713632 (disintegrin and metalloproteinase domain-containing protein 20-like)
- LRP2 (LDL receptor related protein 2)
- LSM14B (LSM family member 14B)
- NKX3-1 (NK3 homeobox 1)
- NPPC (natriuretic peptide C)
- NPR2 (natriuretic peptide receptor 2)
- NR0B1 (nuclear receptor subfamily 0 group B member 1)
- NR2F2 (nuclear receptor subfamily 2 group F member 2)
- NR5A1 (nuclear receptor subfamily 5 group A member 1)
- NRIP1 (nuclear receptor interacting protein 1)
- NUP107 (nucleoporin 107)
- QSOX2 (quiescin sulfhydryl oxidase 2)
- RARA (retinoic acid receptor alpha)
- REN (renin)
- SALL1 (spalt like transcription factor 1)
- SIX4 (SIX homeobox 4)
- SLIT2 (slit guidance ligand 2)
- SLIT3 (slit guidance ligand 3)
- SOD1 (superoxide dismutase 1)
- SOX9 (SRY-box transcription factor 9)
- SRD5A1 (steroid 5 alpha-reductase 1)
- SRD5A2 (steroid 5 alpha-reductase 2)
- TEX19 (testis expressed 19)
- TFAP2C (transcription factor AP-2 gamma)
- TGFB2 (transforming growth factor beta 2)
- TNFAIP6 (TNF alpha induced protein 6)
- WNT2B (Wnt family member 2B)
- WNT4 (Wnt family member 4)
- WNT5A (Wnt family member 5A)
- WT1 (WT1 transcription factor)
- ZFP42 (ZFP42 zinc finger protein)
- ZNF830 (zinc finger protein 830)
